Set: Decreased Neutrophil Cell Number MP:0000222
Species: Mus musculus
Database: Enrichr library MGI Mammalian Phenotype Level 4 2024
Set type: genes associated with a phenotype
Resource: http://www.informatics.jax.org/

Genes (122):
- Acvr2a (activin receptor IIA)
- Ampd1 (adenosine monophosphate deaminase 1)
- Arhgap15 (Rho GTPase activating protein 15)
- Arid4a (AT-rich interaction domain 4A)
- Aspscr1 (ASPSCR1 tether for SLC2A4, UBX domain containing)
- Asxl1 (ASXL transcriptional regulator 1)
- Atl2 (atlastin GTPase 2)
- Atp5if1 (ATP synthase inhibitory factor subunit 1)
- Avp (arginine vasopressin)
- Bag3 (BCL2-associated athanogene 3)
- Bcl6b (B cell CLL/lymphoma 6, member B)
- Bdkrb1 (bradykinin receptor, beta 1)
- Bdp1 (B double prime 1, subunit of RNA polymerase III transcription initiation factor IIIB)
- Bhlhe41 (basic helix-loop-helix family, member e41)
- Btk (Bruton agammaglobulinemia tyrosine kinase)
- C1ql3 (C1q-like 3)
- C3 (complement component 3)
- C3ar1 (complement component 3a receptor 1)
- CCL18
- Ccr2 (C-C motif chemokine receptor 2)
- Cd177 (CD177 antigen)
- Cd19 (CD19 antigen)
- Cd40 (CD40 antigen)
- Cd47 (CD47 antigen (Rh-related antigen, integrin-associated signal transducer))
- Cdc7 (cell division cycle 7)
- Cebpa (CCAAT/enhancer binding protein alpha)
- Cerk (ceramide kinase)
- Cftr (CF transmembrane conductance regulator)
- CHRFAM7A
- Chst3 (carbohydrate sulfotransferase 3)
- Cib1 (calcium and integrin binding 1)
- Clic5 (chloride intracellular channel 5)
- Cnn2 (calponin 2)
- Cps1 (carbamoyl-phosphate synthetase 1)
- Csf3 (colony stimulating factor 3 (granulocyte))
- Csf3r (colony stimulating factor 3 receptor)
- Cxcl5 (C-X-C motif chemokine ligand 5)
- Cxcl9 (C-X-C motif chemokine ligand 9)
- Cr2 (complement receptor 2)
- Dicer1 (dicer 1, ribonuclease type III)
- Ecm1 (extracellular matrix protein 1)
- F3 (coagulation factor III, tissue factor)
- Fam3d (FAM3 metabolism regulating signaling molecule D)
- Fastk (Fas-activated serine/threonine kinase)
- Fbxo10 (F-box protein 10)
- Flnb (filamin, beta)
- Fstl1 (follistatin-like 1)
- G6pc3 (glucose 6 phosphatase, catalytic, 3)
- Gfi1 (growth factor independent 1 transcription repressor)
- Gfi1b (growth factor independent 1B)
- Glra2 (glycine receptor, alpha 2 subunit)
- Gnmt (glycine N-methyltransferase)
- Gsx1 (GS homeobox 1)
- Hax1 (HCLS1 associated X-1)
- Hnrnph1 (heterogeneous nuclear ribonucleoprotein H1)
- Ifnb1 (interferon beta 1, fibroblast)
- Il17ra (interleukin 17 receptor A)
- Il1r1 (interleukin 1 receptor, type I)
- Il22 (interleukin 22)
- Il23a (interleukin 23, alpha subunit p19)
- Itgae (integrin alpha E, epithelial-associated)
- Itgal (integrin alpha L)
- Itgam (integrin alpha M)
- Itgb2 (integrin beta 2)
- Jam3 (junction adhesion molecule 3)
- Kcnj6 (potassium inwardly-rectifying channel, subfamily J, member 6)
- Kera (keratocan)
- Kiss1r (KISS1 receptor)
- Lgals2 (lectin, galactose-binding, soluble 2)
- Ltbr (lymphotoxin B receptor)
- Lum (lumican)
- Macroh2a1 (macroH2A.1 histone)
- Mdm2 (MDM2 proto-oncogene)
- Mfap2 (microfibrillar-associated protein 2)
- Mfap5 (microfibrillar associated protein 5)
- Mfng (MFNG O-fucosylpeptide 3-beta-N-acetylglucosaminyltransferase)
- Mgat4b (mannoside acetylglucosaminyltransferase 4, isoenzyme B)
- Msn (moesin)
- Mthfd1 (methylenetetrahydrofolate dehydrogenase (NADP+ dependent), methenyltetrahydrofolate cyclohydrolase, formyltetrahydrofolate synthase)
- Mtor (mechanistic target of rapamycin kinase)
- Myb (Myb proto-oncogene, transcription factor)
- Myd88 (myeloid differentiation primary response gene 88)
- Nampt (nicotinamide phosphoribosyltransferase)
- Pfkfb2 (6-phosphofructo-2-kinase/fructose-2,6-biphosphatase 2)
- Pik3cg (phosphatidylinositol-4,5-bisphosphate 3-kinase catalytic subunit gamma)
- Pkn1 (protein kinase N1)
- Pla2g10 (phospholipase A2, group X)
- Plac9 (placenta specific 9)
- Plscr1 (phospholipid scramblase 1)
- Pon2 (paraoxonase 2)
- Prdm11 (PR domain containing 11)
- Prf1 (perforin 1 (pore forming protein))
- Prkcd (protein kinase C, delta)
- Rab27a (RAB27A, member RAS oncogene family)
- Rac2 (Rac family small GTPase 2)
- Rag1 (recombination activating 1)
- Rexo2 (RNA exonuclease 2)
- Riox2 (ribosomal oxygenase 2)
- Samd9l (sterile alpha motif domain containing 9-like)
- SERPINB1
- Serpinb2 (serine (or cysteine) peptidase inhibitor, clade B, member 2)
- Sfrp1 (secreted frizzled-related protein 1)
- Sgpl1 (sphingosine phosphate lyase 1)
- Slc37a4 (solute carrier family 37 (glucose-6-phosphate transporter), member 4)
- Son (Son DNA binding protein)
- Spata24 (spermatogenesis associated 24)
- Spi1 (Spi-1 proto-oncogene)
- Stx11 (syntaxin 11)
- Susd6 (sushi domain containing 6)
- Synj1 (synaptojanin 1)
- Tet1 (tet methylcytosine dioxygenase 1)
- THUMPD3-AS1
- Tlr5 (toll-like receptor 5)
- Tmem127 (transmembrane protein 127)
- Tnfrsf1a (tumor necrosis factor receptor superfamily, member 1a)
- Trem1 (triggering receptor expressed on myeloid cells 1)
- Trp53 (transformation related protein 53)
- Tspan9 (tetraspanin 9)
- Ube2b (ubiquitin-conjugating enzyme E2B)
- Usp32 (ubiquitin specific peptidase 32)
- Zeb1 (zinc finger E-box binding homeobox 1)
- Zfp36l2 (zinc finger protein 36, C3H type-like 2)
